Organism: Homo sapiens
Source: Harmonizome dataset GO Biological Process Annotations 2015
Set type: biological process

Genes (8):
AGTPBP1 NKD1 PROM1 ROM1 SOX8 SOX9 STAT3 TTC8

Gene set: eye photoreceptor cell differentiation
The process in which a relatively unspecialized cell acquires the specialized features of a photoreceptor cell, as found in the eye, the primary visual organ of most organisms. (Gene Ontology, GO_0001754)
Link: http://amigo.geneontology.org/amigo/term/GO:0001754
